mitochondrial complex I deficiency, nuclear type 2
Homo sapiens, GenCC gene-disease validity submissions

Identifier: MONDO:0032606

Genes (1):
- NDUFS8 (NADH:ubiquinone oxidoreductase core subunit S8): strong (autosomal recessive, Labcorp Genetics (formerly Invitae)) PMID:2385079 PMID:9837812; definitive (autosomal recessive, G2P); strong (autosomal recessive, PanelApp Australia) PMID:9837812 PMID:15159508
